# hsa-miR-1181

Organism: Homo sapiens
Source: Harmonizome dataset TargetScan Predicted Conserved microRNA Targets
Set type: microRNA
Association: target gene-microRNA associations predicted using conserved miRNA seed sequences
Measurement: association by computational motif search

microRNA 1181. microRNAs (miRNAs) are short (20-24 nt) non-coding RNAs that are involved in post-transcriptional regulation of gene expression in multicellular organisms by affecting both the stability and translation of mRNAs. miRNAs are transcribed by RNA polymerase II as part of capped and polyadenylated primary transcripts (pri-miRNAs) that can be either protein-coding or non-coding. The primary transcript is cleaved by the Drosha ribonuclease III enzyme to produce an approximately 70-nt stem-loop precursor miRNA (pre-miRNA), which is further cleaved by the cytoplasmic Dicer ribonuclease to generate the mature miRNA and antisense miRNA star (miRNA*) products. The mature miRNA is incorporated into a RNA-induced silencing complex (RISC), which recognizes target mRNAs through imperfect base pairing with the miRNA and most commonly results in translational inhibition or destabilization of the target mRNA. The RefSeq represents the predicted microRNA stem-loop. [provided by RefSeq, Sep 2009] (NCBI Entrez Gene Database, 100302213)

Genes (2):
NEUROD2, H1-10

Link: http://www.targetscan.org/cgi-bin/targetscan/vert_70/targetscan.cgi?mirg=hsa-miR-1181
